# PD246258

Organism: Homo sapiens
Source: Probes & Drugs

Targets (4):
- CYP1A2 (cytochrome P450 family 1 subfamily A member 2): biochemical pActivity 5.3
- CYP2C9 (cytochrome P450 family 2 subfamily C member 9): biochemical pActivity 5.7
- HPGD (15-hydroxyprostaglandin dehydrogenase): biochemical pActivity 5.35
- HSD17B10 (hydroxysteroid 17-beta dehydrogenase 10): biochemical pActivity 7.0
